# PAX6 (paired box 6)

Organism: Homo sapiens
Source: ChEA3 tissue library, lung
Content: genes co-expressed with the factor in samples of this tissue

Co-expressed genes (300):
BHLHE23, GCG, KERA, MTCO3P10, GUSBP12, SALL4, IRS4, FGF4, RP6-24A23.6, SKIDA1, TP53TG3GP, RP11-1217F2.21, PI15, SATB2, RP11-1217F2.19, TBR1, NOVA1, FAM110D, AC004386.4, ADAMTS18, RND2, FOXB1, GRIA4, CTD-2062F14.2, DDHD2,
NKX1-1, RIPPLY3, DNAJB5P1, ARK2C, PPIAL4G, SLITRK2, ALG14, CELF5, ADRB1, GJA1, CRB1, SLC7A10, KB-1980E6.2, MSX1, POM121L9P, IFNL3P1, OPRK1, RP1-296G17.3, ADPRHL1, GCM1, RP11-350G24.2, OR8B5P, IBA57, RP11-178C3.7, AICDA,
RP5-928E24.4, STAR, SIX3, FANCD2, AC008686.1, SYCP3, MOBP, RPS2P45, ZNF492, ATP8A2, SLC25A48, PAK5, IL1RAPL1, GAN, ZNF66, BCL10, GS1-600G8.4, TMPRSS11B, HS3ST3B1, RP11-329N22.2, SCLY, FKBP9P1, CTCFL, MIR9-1HG, CTD-2319I12.9,
CDKL1, FZD8, MKRN9P, CPT1A, RP11-628J14.1, ZNF285, AFMID, ZNF284, ZNF688, UBE3D, SYT12, MAS1, TRMT9B, AC083899.1, MICA, RP11-1217F2.20, AC005008.3, DSTNP1, TENM3, AC002429.5, SFI1, MAPKBP1, RASA4B, ABC7-42418200C9.1, RPS3AP46,
CHD5, NTNG2, ZNF217, TCEANC, GDF7, KLF15, ALX1, PCBD2, BAG4, DCAKD, FAM76A, RP11-638L3.4, FIS1, CICP27, ASGR1, LGI1, HMX1, AC074141.3, DLX6, SCRG1, CPEB1, ERLIN2, HAUS2, AP000647.3, MEIOC,
NIFKP4, ANKRD34A, CCNDBP1, TEDDM1, RPS6P21, PPP6R3, RBBP8P1, PEAK3, EMX2, RPLP0P2, CSF2RA, ZNF286B, ZFP64, MSI1, HINT3, CCL16, TLCD2, FUT2, SPMIP5, ETV3, FOXE3, CFAP251, RP11-145O15.2, LILRA5, VCY,
VCY1B, CHRNA4, PDZRN4, SLC5A5, SGPL1, USP27X, ZNF414, AQR, BLTP3A, TMEM41A, SLC4A1, EXOSC6, GPLD1, ARIH1, LYPD4, AMER3, AC092638.2, MAFA, UNC5D, ANKS4B, LMOD2, RP11-350E12.5, SRGAP2B, FOXI2, CDH4,
ADCYAP1R1, SLC15A1, MTCYBP5, ANKRD62, ZNF3, SLC26A4, TCEANC2, PAX2, KMT5B, RP11-252A24.2, PPIL6, KCNMB4, TMEM170B, AFF2, CRIPT, PCDHGB6, PSD4, CSPG5, GSTO2, DPF1, GAD2, PXYLP1, UCN3, OR7E148P, RP11-503N18.5,
FOXP2, AC004019.10, RP11-1217F2.17, STRN3, NOVA2, MDGA2, CTC-479C5.12, ADAM2, NPFFR1, ICA1L, BROX, MIR1915HG, C1orf174, CELF4, TSPAN10, RAPGEF2, AP001342.1, GPR35, BPNT1, SENP2, NR2F2, SIAE, EPHA3, SERAC1, C5orf63,
PROSER3, SLC7A3, CTC-457E21.10, NKAP, AP3B2, OSTM1, YEATS2, RP11-123C21.2, MYH7B, GAL3ST3, RP11-333E13.4, CERS1, ST8SIA1, MMS22L, DAW1, KIF3B, NT5DC3, TTI2, ZNF729, KIN, CNGB1, CCDC170, SLC48A1, HTR1A, RPL7L1,
SCML2, FBXO48, BECN2, MTHFD2P1, JAKMIP2, DPP6, TMEM26, TERF2, DPPA2, DPM1, SKA1, IGHMBP2, ZFR2, RP11-722G7.1, HTATSF1P1, HNF1B, RHD, XYLT2, TEX2, RBM22P3, USF1, GDF11, PHF21B, NUGGC, FAM181B,
DLX3, NDUFB1, CORIN, AKIP1, KRTAP4-16, CACNA1E, CCNC, LRP12, RPL6P21, LRRC2, BRIX1, CHAF1B, CHRD, TMEM107, APLP1, RP11-215A19.2, GXYLT2, MATCAP2, RP1-34L19.1, MAPK9, KCTD16, RP11-1217F2.18, EBF1, PGPEP1, C6orf132
